# AC002550.5

Organism: Homo sapiens
Source: miEAA, NPInter mature

microRNAs (9):
hsa-miR-9-5p, hsa-miR-18a-3p, hsa-miR-6088, hsa-miR-129-5p, hsa-miR-136-3p, hsa-miR-4770, hsa-miR-328-3p, hsa-miR-143-3p, hsa-miR-18b-5p
